Organism: Homo sapiens
Source: Harmonizome dataset HPO Gene-Disease Associations
Set type: phenotype
Association: gene-phenotype associations by mapping disease genes to disease phenotypes
Measurement: association by data aggregation

Genes (50):
- NSDHL (NAD(P) dependent 3-beta-hydroxysteroid dehydrogenase NSDHL)
- PTS (6-pyruvoyltetrahydropterin synthase)
- GCH1 (GTP cyclohydrolase 1)
- SLC46A1 (solute carrier family 46 member 1)
- VDR (vitamin D receptor)
- SLC2A1 (solute carrier family 2 member 1)
- QDPR (quinoid dihydropteridine reductase)
- DNMT1 (DNA methyltransferase 1)
- IFIH1 (interferon induced with helicase C domain 1)
- SLC25A19 (solute carrier family 25 member 19)
- ST3GAL5 (ST3 beta-galactoside alpha-2,3-sialyltransferase 5)
- ST3GAL3 (ST3 beta-galactoside alpha-2,3-sialyltransferase 3)
- CPS1 (carbamoyl-phosphate synthase 1)
- JPH3 (junctophilin 3)
- MAPT (microtubule associated protein tau)
- TCN2 (transcobalamin 2)
- FBP1 (fructose-bisphosphatase 1)
- ASS1 (argininosuccinate synthase 1)
- PAH (phenylalanine hydroxylase)
- SLC16A2 (solute carrier family 16 member 2)
- ARG1 (arginase 1)
- SUCLA2 (succinate-CoA ligase ADP-forming subunit beta)
- PRF1 (perforin 1)
- SLC39A4 (solute carrier family 39 member 4)
- ALPL (alkaline phosphatase, biomineralization associated)
- PSEN1 (presenilin 1)
- ABCC8 (ATP binding cassette subfamily C member 8)
- ASAH1 (N-acylsphingosine amidohydrolase 1)
- ATP5F1A (ATP synthase F1 subunit alpha)
- VPS53 (VPS53 subunit of GARP complex)
- DDC (dopa decarboxylase)
- CYP27B1 (cytochrome P450 family 27 subfamily B member 1)
- OTC (ornithine transcarbamylase)
- CLN8 (CLN8 transmembrane ER and ERGIC protein)
- SLC25A20 (solute carrier family 25 member 20)
- HLCS (holocarboxylase synthetase)
- COG4 (component of oligomeric golgi complex 4)
- PRNP (prion protein (Kanno blood group))
- ASL (argininosuccinate lyase)
- PPT1 (palmitoyl-protein thioesterase 1)
- SLC25A1 (solute carrier family 25 member 1)
- AMT (aminomethyltransferase)
- GCSH (glycine cleavage system protein H)
- AQP2 (aquaporin 2)
- AVPR2 (arginine vasopressin receptor 2)
- TK2 (thymidine kinase 2)
- ACOX1 (acyl-CoA oxidase 1)
- GLDC (glycine decarboxylase)
- TMEM237 (transmembrane protein 237)
- SEPSECS (Sep (O-phosphoserine) tRNA:Sec (selenocysteine) tRNA synthase)

Gene list: irritability
Link: http://compbio.charite.de/hpoweb/showterm?id=HP:0000737
